Set: ephb4
Organism: Homo sapiens
Source: Harmonizome dataset GeneRIF Biological Term Annotations
Set type: biological term
Association: gene-biological term associations from literature-supported statements describing functions of genes
Measurement: association by literature curation
EPH receptor B4. Ephrin receptors and their ligands, the ephrins, mediate numerous developmental processes, particularly in the nervous system. Based on their structures and sequence relationships, ephrins are divided into the ephrin-A (EFNA) class, which are anchored to the membrane by a glycosylphosphatidylinositol linkage, and the ephrin-B (EFNB) class, which are transmembrane proteins. The Eph family of receptors are divided into 2 groups based on the similarity of their extracellular domain sequences and their affinities for binding ephrin-A and ephrin-B ligands. Ephrin receptors make up the largest subgroup of the receptor tyrosine kinase (RTK) family. The protein encoded by this gene binds to ephrin-B2 and plays an essential role in vascular development. [provided by RefSeq, Jul 2008] (NCBI Entrez Gene Database, 2050)

Genes (25):
- ACHE (acetylcholinesterase (Yt blood group))
- AKT1 (AKT serine/threonine kinase 1)
- BCHE (butyrylcholinesterase)
- CYP2C9 (cytochrome P450 family 2 subfamily C member 9)
- EFNB2 (ephrin B2)
- EPHA2 (EPH receptor A2)
- EPHA4 (EPH receptor A4)
- EPHA7 (EPH receptor A7)
- EPHB2 (EPH receptor B2)
- EPHB4 (EPH receptor B4)
- EPHB6 (EPH receptor B6)
- EPOR (erythropoietin receptor)
- GPER1 (G protein-coupled estrogen receptor 1)
- HOXA9 (homeobox A9)
- KMT2A (lysine methyltransferase 2A)
- MME (membrane metalloendopeptidase)
- MTHFD2 (methylenetetrahydrofolate dehydrogenase (NADP+ dependent) 2, methenyltetrahydrofolate cyclohydrolase)
- MTOR (mechanistic target of rapamycin kinase)
- PDGFRB (platelet derived growth factor receptor beta)
- PTH (parathyroid hormone)
- PTHLH (parathyroid hormone like hormone)
- SDC1 (syndecan 1)
- SELPLG (selectin P ligand)
- VIM (vimentin)
- WIPF2 (WAS/WASL interacting protein family member 2)
